# negative regulation of protein complex disassembly

Organism: Homo sapiens
Source: miEAA, miRPathDB GO Biological process mature

microRNAs (4):
hsa-miR-331-3p, hsa-miR-27a-3p, hsa-miR-145-5p, hsa-miR-130a-3p
